Cell type: Macrophage, Vagina
Species: Homo sapiens
Database: CellMarker 2.0
Cell Ontology: CL:0000235
Papers: Single-cell transcriptome profiling of the vaginal wall in women with severe anterior vaginal prolapse. Nature communications 2021 (PMID 33397933)
Tissue: Vagina
Condition: normal

Marker genes (1):
- AIF1 (allograft inflammatory factor 1): experiment (PMID 33397933)
